Organism: Homo sapiens
Source: Enrichr library GWAS Catalog 2025
Set type: genes mapped to variants associated with a trait
Resource: https://www.ebi.ac.uk/gwas

Genes (12):
- B3GALT5 (beta-1,3-galactosyltransferase 5)
- BORCS8 (BLOC-1 related complex subunit 8)
- CADPS (calcium dependent secretion activator)
- DMAC1 (distal membrane arm assembly component 1)
- LARGE1 (LARGE xylosyl- and glucuronyltransferase 1)
- LRRC8D (leucine rich repeat containing 8 VRAC subunit D)
- NALF1 (NALCN channel auxiliary factor 1)
- PEMT (phosphatidylethanolamine N-methyltransferase)
- SAFB2 (scaffold attachment factor B2)
- TMEM63C (transmembrane protein 63C)
- UNC5C (unc-5 netrin receptor C)
- ZNF326 (zinc finger protein 326)

Gene set: OBSESSIVE-COMPULSIVE SYMPTOMS
